regulation of embryonic cell shape (GO:0016476)
Drosophila melanogaster, FlyEnrichr library GO Biological Process GeneRIF

Set type: genes linked to the term through PubMed papers that mention both

Genes (12):
fog, Rab11, scaf, Egfr, dimm, dpp, bsk, rib, baz, twi, sktl, shg
